phosphatidylinositol biosynthetic process
Macaca mulatta, Gene Ontology annotations

The chemical reactions and pathways resulting in the formation of phosphatidylinositol, any glycophospholipid in which the sn-glycerol 3-phosphate residue is esterified to the 1-hydroxyl group of 1D-myo-inositol.

Identifier: GO:0006661
Synonyms: phosphatidylinositol anabolism; phosphatidylinositol biosynthesis; phosphatidylinositol formation; phosphatidylinositol synthesis; phosphoinositide biosynthesis; phosphoinositide biosynthetic process
Parent terms: is a glycerophospholipid biosynthetic process; is a phosphatidylinositol metabolic process
Aspect: biological process
Evidence codes: IBA biological aspect of ancestor; IEA electronic annotation; ISS sequence or structural similarity

Genes annotated directly (7):
- IMPA1 (inositol monophosphatase 1): involved in, IEA; IBA
- PLCG2 (phospholipase C gamma 2): involved in, IEA; ISS
- VAC14 (VAC14 component of PIKFYVE complex): involved in, IEA; IBA
- CDS1 (CDP-diacylglycerol synthase 1): involved in, ISS; IEA
- A0A5F7ZPL9: involved in, IBA
- CDIPT (CDP-diacylglycerol--inositol 3-phosphatidyltransferase): involved in, IBA; IEA
- MBOAT7 (membrane bound O-acyltransferase domain containing 7): involved in, IBA; IEA

Genes annotated directly: involved in, IEA (17):
- SACM1L (SAC1 like phosphatidylinositide phosphatase)
- PITPNM1 (phosphatidylinositol transfer protein membrane associated 1)
- INPP5D (inositol polyphosphate-5-phosphatase D)
- MTMR3 (myotubularin related protein 3)
- MTMR7 (myotubularin related protein 7)
- INPPL1 (inositol polyphosphate phosphatase like 1)
- MTMR2 (myotubularin related protein 2)
- PITPNM2 (phosphatidylinositol transfer protein membrane associated 2)
- MTMR4 (myotubularin related protein 4)
- DGKE (diacylglycerol kinase epsilon)
- MTM1 (myotubularin 1)
- SYNJ1 (synaptojanin 1)
- MTMR1 (myotubularin related protein 1)
- FIG4 (FIG4 phosphoinositide 5-phosphatase)
- INPP5F (inositol polyphosphate-5-phosphatase F)
- PI4K2A (phosphatidylinositol 4-kinase type 2 alpha)
- SYNJ2 (synaptojanin 2)
